# rno-miR-433-5p

Organism: Rattus norvegicus
Source: miRDB v6.0
Method: targets predicted by MirTarget, scored from 50 to 100; a score above 80 is most likely real

Predicted targets, score 80 to 90 (3):
- Gcsh (glycine cleavage system protein H)
- Smad3 (SMAD family member 3)
- Zfhx4 (zinc finger homeobox 4)

Predicted targets, score 90 to 100 (1):
- Rnf144b (ring finger protein 144B)
